microRNA set: Slc35a3
Species: Mus musculus
Database: miEAA, miRTarBase mature

microRNAs (6):
mmu-miR-338-5p, mmu-miR-381-3p, mmu-miR-434-3p, mmu-miR-466l-3p, mmu-miR-539-3p, mmu-miR-669f-3p
